# Gabra6

Organism: Mus musculus
Source: miEAA, miRTarBase mature

microRNAs (4):
- mmu-let-7b-5p
- mmu-miR-223-3p
- mmu-miR-340-5p
- mmu-miR-425-5p
